Gene group: IgLON cell adhesion molecules (IGLON)
Species: Homo sapiens
Database: HGNC gene groups
Identifier: HGNC group 1052
Parent terms: subgroup of Ig-like cell adhesion molecule family

Members (5):
IGLON5, LSAMP, NEGR1, NTM, OPCML
